phosphatidylinositol-3-phosphate phosphatase activity
Mus musculus, Gene Ontology annotations

Catalysis of the reaction: 1-phosphatidyl-1D-myo-inositol 3-phosphate + H2O = 1-phosphatidyl-1D-myo-inositol + phosphate.

Identifier: GO:0004438
Synonyms: phosphatidylinositol-3-phosphatase activity
Parent terms: is a phosphatidylinositol monophosphate phosphatase activity
Aspect: molecular function
Evidence codes: EXP inferred from experiment; IBA biological aspect of ancestor; IDA direct assay; IEA electronic annotation; ISO sequence orthology; ISS sequence or structural similarity

Genes annotated directly (13):
- Fig4 (FIG4 phosphoinositide 5-phosphatase): enables, ISO; IEA
- Mtm1 (X-linked myotubular myopathy gene 1): enables, ISS; IBA; IEA; ISO
- Mtmr1 (myotubularin related protein 1): enables, IDA PMID:12217958; IBA; IEA; ISO
- Mtmr14 (myotubularin related protein 14): enables, IEA; ISS; IBA; ISO
- Mtmr2 (myotubularin related protein 2): enables, IDA PMID:12045210; EXP PMID:16399794; ISS; IBA; 2 more
- Mtmr3 (myotubularin related protein 3): enables, IEA; ISS; IBA; ISO
- Mtmr4 (myotubularin related protein 4): enables, ISS; IBA; IEA; ISO
- Mtmr6 (myotubularin related protein 6): enables, ISS; IBA; IEA; ISO
- Mtmr7 (myotubularin related protein 7): enables, EXP PMID:12890864; IEA; IBA
- Pten (phosphatase and tensin homolog): enables, ISS; ISO
- Sacm1l (SAC1 suppressor of actin mutations 1-like (yeast)): enables, IEA; ISS; ISO
- Synj1 (synaptojanin 1): enables, ISS; IEA; ISO
- Synj2 (synaptojanin 2): enables, ISS; ISO; IEA
